microRNA set: Tmem176b
Species: Mus musculus
Database: miEAA, miRTarBase mature

microRNAs (2):
mmu-miR-2136, mmu-miR-770-3p
